Organism: Homo sapiens
Source: ChEA3 tissue library, urinary
Content: genes co-expressed with the factor in samples of this tissue

Co-expressed genes (300):
SENP5, ZNF8, CRLF3, ZNF587, ZNF814, ZNF207, ARL17B, FLVCR1, ZNF714, MAK, ZNF587B, ZNF551, ZNF397, ZNF562, RBM28, GK5, ZNF544, NAPB, ZNF234, DDX55, ZNF100, NAA25, ZNF451, NPIPB4, RPL32P3,
DDX52, ZNF549, NKTR, ZNF224, PIAS2, ZNF37BP, LRRC37A2, MAPKAPK5, ZNF283, NRDE2, RPAIN, SRP72P2, SCYL3, ZNF621, ZNF26, MGA, SREK1, VHL, RP11-474L11.5, USP49, ZNF546, ANGEL2, THADA, ZNF264, RP11-124L9.1,
USP8, CENATAC, SMG1, FZD3, MMS22L, RP11-762H8.2, POU2F1, LINC02210, RSKR, ARL17A, UBN2, RP4-633I8.3, ZNF557, EP400P1, BPTF, TOR1AIP2, DOCK7, ZFP14, OTUD3, S100PBP, ZNF320, ZNF548, AVL9, CEP43, ZNF559,
ZNF440, DCLRE1C, TUBGCP4, C6orf163, N4BP2L2, ZNF568, POLR2J3, NAA16, METTL8, STAG3L2, NUFIP2, POM121L7P, KANSL1, C3orf62, UBAP1L, ARIH1, TUT4, NHLRC2, PRP4K, VPS53, SMYD4, KIN, CTC-479C5.12, ZFP30, ZNF431,
ZNF426, ZNF266, FBXO22, ANAPC5, RP11-114M5.1, PSMD10P1, ZNF195, UBE3D, ZNF561, ZNF430, PUS7L, GPATCH2L, RP11-63K6.1, PROX2, ZC3H8, SUZ12P1, DCAF16, ZCCHC8, ICE2, ZNF268, MAVS, SCAI, ZNF439, ADAT2, ZNF529,
LRCH3, TAS2R4, RP11-124L9.2, SBNO1, TRIM13, RP11-578F21.1, RP11-437B10.1, NCBP3, PSMG4, CACUL1, ZNF780B, SLC60A2, ABI2, TSEN2, KRR1P1, AC002543.2, CEP97, MPV17L, ZNF708, GPALPP1, ZNF776, CATSPER2, AGO3, MTPAP, KATNBL1,
COA1, SCAND2P, NUP42, SFT2D2, HELLS, AC074141.3, SRSF4, KHDC4, RBM22P4, ZNF507, EFCAB5, ZNF284, MTX3, TRMT10B, SRSF10, ZNF785, SLX4IP, GEN1, MED28, EXOG, PTCD3, CPSF2, NOM1, SENP6, MLANA,
ZNF514, RP11-11M20.2, EXOSC6, ZBTB37, KNOP1, LRIG2, OMG, AFG2A, NSUN4, NEMF, ZNF606, VN1R1, CEP89, BTBD18, CTD-2566J3.2, CHD7, FAM227A, NR2C2, RBM41, TMEM161B, ZNF506, ZNF891, INTS6, ZNF570, ZNF543,
CTD-2522E6.4, SLC35A3, CTD-2026D20.3, MCM9, AVIL, NOPCHAP1, TMEM170A, GTF2IRD2, ZFP82, NAIP, SFSWAP, RP1-168P16.3, SMG1P7, WDR27, TMEM33, RP4-814D15.1, ZNF321P, MTBP, CEP95, HSPA8P3, NSUN5P1, ORC6, PHF20L1, ZNF605, MRNIP,
LCOR, ZNF620, ZNF37A, RAD51B, ZC3H14, SPDYE2, RP11-99A14.1, ZNF20, RUFY2, CLHC1, ZNF17, PPARGC1B, ZNF829, GDAP2, SPDYE10, SLFNL1, RC3H1, RP11-90P5.1, RNFT2, ZNF799, ZNF765, TAF1D, CLK3, THAP6, ZNG1A,
RP11-420K10.1, MYSM1, CDRT4, ZKSCAN1, ZRANB3, NFATC2IP, RP11-532F6.2, CCT6A3P, ATG14, MPHOSPH9, CSPG4P12, ZNF675, XPNPEP3, ALG10B, PTBP2, ZNG1E, RP11-75A9.3, ZNF619, ANKRD26, XRCC2, GSDMB, L3MBTL1, CEP152, HERC2P9, CERS5,
NUCLEOLINP1, RP3-522J7.5, CLDN20, TTYH1, LUC7L, EMC3-AS1, PGAP1, SLC35E2A, SLC30A7, PDE12, SRMP2, POU5F2, HINFP, BMS1P1, HCAR1, TAS2R13, RP11-665C16.1, KLC1, HACE1, MED17, ZNF292, ZNF530, HERC4, TARBP1, AC109486.1

Transcription factor: ZNF121 (zinc finger protein 121)
